Compound: ACROLEIN
Species: Homo sapiens
Database: DSigDB
Evidence: text mining of abstracts

Genes named with it (34):
- ROS1 (ROS proto-oncogene 1, receptor tyrosine kinase): PMID 24762416, 24055756, 22001351, 21854768, 22360685, 23220588
- TRPA1 (transient receptor potential cation channel subfamily A member 1): PMID 20237474, 24172941, 21075522, 21074632, 21972382, 21972382
- RNASEH2A (ribonuclease H2 subunit A): PMID 23710287, 23763486, 21778411, 22740640, 22740640, 22740640
- MTR (5-methyltetrahydrofolate-homocysteine methyltransferase): PMID 24831349, 21081153, 23888609, 24113583, 21352229, 21823221
- ABCA1 (ATP binding cassette subfamily A member 1): PMID 20153347, 23026831, 20555145, 21778411, 23515618, 22244891
- TXN (thioredoxin): PMID 20049861, 24157358, 21812108, 22360685, 21704744, 21704744
- KEAP1 (kelch like ECH associated protein 1): PMID 21601586, 23954767, 20153624, 24131734, 22964642
- IL6 (interleukin 6): PMID 20417516, 23719924, 21732531, 21070758, 21265103, 21318888
- SLC7A1 (solute carrier family 7 member 1): PMID 22108327, 24131562, 23174086, 24362318, 20110101, 23582993
- VTRNA1-1 (vault RNA 1-1): PMID 21074632, 21074632, 20419599, 21903934, 21903934, 21868092
- MUC5AC (mucin 5AC, oligomeric mucus/gel-forming): PMID 21265101, 24012931, 23328517, 21036164, 20359552, 20060463
- HMOX1 (heme oxygenase 1): PMID 21422526, 20471460, 24134095, 24291451, 24291451, 21504135
- SOD1 (superoxide dismutase 1): PMID 22595316, 21738470, 25067875, 20079426, 21216240, 22740640
- ALDH1B1 (aldehyde dehydrogenase 1 family member B1): PMID 20062057, 20062057, 21256123, 21256123, 22339434, 22740640
- TP53 (tumor protein p53): PMID 21090699, 20158384, 22434021, 21714128, 23042304, 24026667
- MAPK3 (mitogen-activated protein kinase 3): PMID 21422526, 20421692, 22983351, 23893683, 23893683, 21664222
- RHO (rhodopsin): PMID 22655376, 23954767, 21309688, 24631333, 22906079, 23726881
- HEBP1 (heme binding protein 1): PMID 24667599, 21422526, 21601586, 23954767, 23901044, 21504135
- TRAPPC9 (trafficking protein particle complex subunit 9): PMID 24816802, 22746209, 21259292, 23712027, 20709855, 20188957
- SMOX (spermine oxidase): PMID 21732531, 23828398, 21318888, 23707493, 21187074, 24009852
- CASP3 (caspase 3): PMID 22675432, 22997880, 24586814, 24581246, 24581246, 24140045
- OPTN (optineurin): PMID 20689505, 20971918, 23594194, 24581246, 22983351, 22983351
- AKR1B1 (aldo-keto reductase family 1 member B): PMID 21329684, 21276777, 23928303, 24113547, 21048316, 23200945
- POLD4 (DNA polymerase delta 4, accessory subunit): PMID 23026831, 21812108, 23515618, 24558308, 24024160
- TNF (tumor necrosis factor): PMID 22434021, 21357942, 23719924, 23047847, 22705057, 23953484
- ALB (albumin): PMID 20006585, 21457771, 20713407, 21953681, 19686037, 24500381
- ATP8A2 (ATPase phospholipid transporting 8A2): PMID 20411305, 23261472, 20049861, 20940037, 24631333, 23026831
- MPO (myeloperoxidase): PMID 23878965, 25099132, 20809237, 23039888, 22939138, 22898174
- DECR1 (2,4-dienoyl-CoA reductase 1): PMID 20555145, 22071286, 20149621, 23981515, 20924577
- PRDX5 (peroxiredoxin 5): PMID 24157358, 21812108, 22360685, 21704744, 24024160
- VEGFA (vascular endothelial growth factor A): PMID 22693632, 21527748, 21309688, 24140045, 22906079, 21306579
- BCL2 (BCL2 apoptosis regulator): PMID 24483236, 21854768, 23320028, 23745582, 23770200
- ARCN1 (archain 1 coat protein complex I subunit delta): PMID 22675432, 23594194, 23416264, 21972382, 20060463, 23770200
- GPX1 (glutathione peroxidase 1): PMID 24213014, 24277845, 23888609, 20110101, 22349402, 22349402
